Relations of Homo sapiens VPS9D1 in curated interaction databases, through Pathway Commons

VPS9D1 interacts with AAMDC (IntAct/BioGRID) [PMID 32296183]; AHSP (IntAct/BioGRID) [PMID 32296183]; AKAP9 (IntAct/BioGRID) [PMID 32296183]; ATOSB (IntAct/BioGRID) [PMID 32296183]; CCDC172 (IntAct/BioGRID) [PMID 32296183]; CCHCR1 (IntAct/BioGRID) [PMID 32296183]; CHMP4B (IntAct/BioGRID) [PMID 26496610]; CLU (IntAct) [PMID 31413325]; CSNK2A2 (BioGRID) [PMID 35271311]; DDX39A (BioGRID) [PMID 32393512]; DISC1 (IntAct) [PMID 31413325]; DSCR9 (IntAct) [PMID 35914814]; DYDC1 (IntAct/BioGRID) [PMID 32296183]; HOMEZ (BioGRID) [PMID 32296183]; IST1 (BioGRID) [PMID 33961781, 35271311]; KRT31 (IntAct/BioGRID) [PMID 32296183]; KRT35 (IntAct/BioGRID) [PMID 32296183]; KRT39 (IntAct/BioGRID) [PMID 32296183]; MAP1LC3A (IntAct/BioGRID) [PMID 32296183]; MARCHF1 (BioGRID) [PMID 33961781]; MKRN3 (IntAct/BioGRID) [PMID 32296183]; NAV3 (BioGRID) [PMID 33961781]; PDX1 (BioGRID) [PMID 33961781]; PNMA1 (IntAct/BioGRID) [PMID 32296183]; POTEA (BioGRID) [PMID 33961781].
VPS9D1 interacts with POU6F2 (IntAct/BioGRID) [PMID 32296183]; PSMD2 (IntAct/BioGRID) [PMID 32296183]; RAD51D (IntAct/BioGRID) [PMID 32296183]; RSPH14 (IntAct/BioGRID) [PMID 32296183]; SYT17 (IntAct/BioGRID) [PMID 32296183]; TRIM21 (IntAct/BioGRID) [PMID 32296183]; TRIM27 (IntAct/BioGRID) [PMID 32296183]; TRIM54 (IntAct/BioGRID) [PMID 32296183]; TTC23L (IntAct/BioGRID) [PMID 32296183]; UBXN11 (IntAct/BioGRID) [PMID 32296183]; ZNF655 (IntAct/BioGRID) [PMID 32296183].